Compound: mezerein
Species: Homo sapiens
Database: DSigDB
Evidence: PubChem bioassay activity

Targets (16):
- ADRB2 (adrenoceptor beta 2)
- CACNA1H (calcium voltage-gated channel subunit alpha1 H)
- CFTR (CF transmembrane conductance regulator)
- CHRM1 (cholinergic receptor muscarinic 1)
- CRHBP (corticotropin releasing hormone binding protein)
- CRHR2 (corticotropin releasing hormone receptor 2)
- DRD3 (dopamine receptor D3)
- FASN (fatty acid synthase)
- GLP1R (glucagon like peptide 1 receptor): Potency 2.8184 uM
- HTR5A (5-hydroxytryptamine receptor 5A)
- MDM2 (MDM2 proto-oncogene)
- MDM4 (MDM4 regulator of p53)
- NFE2L2 (NFE2 like bZIP transcription factor 2): Potency 0.0052 uM; Potency 0.0184 uM
- RGS4 (regulator of G protein signaling 4)
- SLC6A3 (solute carrier family 6 member 3)
- TDP1 (tyrosyl-DNA phosphodiesterase 1): Potency 3.2643 uM; Potency 16.3601 uM
